Transcription factor: ZNF786 (zinc finger protein 786)
Species: Homo sapiens
Database: ChEA3 tissue library, brain
Content: genes co-expressed with the factor in samples of this tissue

Co-expressed genes (300):
RDH16, RP1-76C18.1, PKD1L2, RP11-307A17.2, RP11-252A24.2, ACSM2A, KLRC1, SPATA6L, AL365202.1, IKZF3, VN1R65P, OLA1P3, NOP16, GUSBP2, GADL1, IL12RB1, TMEM236, ACSM2B, MECOM, AC008072.1, CDH26, CTCFL, HCAR1, LINC02898, C4BPB,
ZC3H11D, TCF23, ADGRF1, PDE6A, RP11-515E23.1, TRA2A, PPY, KLRD1, NUP155, ALPK1, AKR1B15, CASP14, TOGARAM2, ZNF286A, RP11-455G16.1, PARP15, CCL28, STMND1, MGAT4EP, ITK, NCKAP1L, NEURL3, TIGD1, HELB, CYP1A2,
SFTPB, KCNK6, DELEC1, KCNE1, GDF5-AS1, RP11-386I23.1, HMGB1P8, C5AR2, FER1L5, LRRC74B, ANKRD10, G6PC1, ARL17B, CENPI, CLLU1, IL12B, CELA3B, ANKLE1, PRKY, SHISAL2A, TMCO6, SLC9A4, PTPN7, MLANA, SUCLG2P4,
NIBAN3, KIR3DX1, DYNAP, COLEC11, SLC39A10, CYSLTR2, CYP4F11, HPSE, HTRA4, NOS1, GCSAML, MEIOC, C4orf36, KCNA7, SLC22A25, STAG3L2, RP11-605F14.2, SLFN12L, GTF2IP7, CLEC3A, ZC3H4, DDX6P1, TMEM33, C1orf56, RP1-209B5.2,
TMEM154, RP11-286N22.8, HTN1, ZC3H12D, GSG1, AL023806.1, RP11-749H20.3, GIPR, AP1S3, AEBP2, TRAPPC3L, TECRL, ZNF969P, NLRP12, TMEM184A, RP11-490K7.4, SINHCAF, KLK10, PRDM14, EFCAB12, TMEM40, PABPC1P11, CCDC66, WFDC1, GSDMA,
PDZD9, MLKL, EFCAB3, SLC30A2, GALR1, ARHGAP15, ZNF875, HNRNPH1, LAMB4, LRG1, TMEM116, LYL1, UGT1A1, UGT2A1, RP11-229P13.2, IYD, TPH2, MMS22L, KYNU, CIROZ, RP11-10O17.1, CFAP69, LDHAL6CP, AMD1P4, ZNF774,
CSPG4P12, FBXO48, CTD-2554C21.2, ABCG5, TMEM52B, CTD-2026D20.3, DAAM1, CHP2, GFI1B, MIER1, RP11-350E12.4, CGAS, TRIM73, SLC52A1, IL2RA, WHAMMP3, PBOV1, GK5, RP1-217P22.2, PDCD6IPP2, DNA2, TCTN2, CYP4F8, SERPINA10, ANKS4B,
ZNF486, CTC-281F24.3, DNAJC22, SIGLEC10, DNAJB7, CA5B, CTD-2206N4.4, POTEC, ZNF518B, HTR3B, AICDA, HSD17B2, SULT2B1, KLF8, CDKL1, STAG3L3, GGT6, CYB5R5, SPN, CTD-2528L19.4, ANKRD20A19P, ASCC1, ZFP42, CCDC125, KCP,
RGPD5, PHF11, TIMM23B, PXMP4, BSND, MDM4, CABP4, FCAR, PATE4, DOCK8, AP002962.1, NCF1, TPCN2, PINLYP, FYB2, CASP2, BP-2168N6.3, FAM151B, POTEH, INTS6, AC016712.1, ANAPC15, DENND2C, RP11-153M7.3, CDH17,
INSR, PRRG4, AC024082.3, IGFL4, TNRC6B, AC063976.7, REXO1L1P, TASL, SLC14A2, IQCF3, GLYATL1, CRX, GYG2P1, ACKR2, GTSF1, KCNE4, CA5A, RP11-74M13.4, ZBTB3, PODNL1, SRSF6, WDHD1, UGT2B15, SH2D3A, FAM227A,
RNF125, ACTR3C, TSPAN10, OPRM1, EFCAB5, HYAL4, ZNF214, POLR2J3, MZB1, KIF6, TRAF3IP2, AC006548.19, UBTFL11, MYOM3, INSL6, CTC-543D15.1, WDPCP, NPFFR1, RP11-15P13.1, ABCC6, RP11-169L17.3, EYS, CNKSR3, NDUFV2P1, SLC25A34,
CRLF3, SYNE3, SLC25A45, SLC29A4, S100PBP, PTTG1, ADGRE2, AGO3, STK31, DUSP10, RP11-526A4.1, GRM6, CCDC200, OR7E109P, ANGPT4, CCDC38, CTD-2245F17.3, ZNF814, KCNK17, ADAM24P, RP11-646I6.3, TMEM192, SLC34A2, COX6B2, RP11-484L7.2
